Organism: Homo sapiens
Source: Rat Genome Database disease ontology annotations
Evidence codes: IAGP association of genotype and phenotype

Genes annotated directly (2):
- GTF3C5 (general transcription factor IIIC subunit 5): IAGP from ClinVar PMID:25741868
- MYL2 (myosin light chain 2): IAGP from OMIM; IAGP from ClinVar PMID:11102452; IAGP from ClinVar PMID:23365102; 2 more

Disease: infantile-onset myofibrillar myopathy 12 with cardiomyopathy
A myofibrillar myopathy that is characterized by tremor or clonus at birth, followed by onset of rapidly progressive generalized muscle weakness and dilated cardiomyopathy and cardiac failure and that has material basis in homozygous or compound heterozygous mutation in the MYL2 gene on chromosome 12q23.
Identifier: DOID:0051044
Synonyms: MFM12; Myofibrillar Myopathy 12
Parent terms: is a autosomal recessive disease; is a myofibrillar myopathy
